Gene set: regulation of mRNA metabolic process (GO:1903311)
Species: Danio rerio
Database: FishEnrichr library GO Biological Process 2018
Set type: genes annotated to a Gene Ontology biological process

Genes (15):
- dhx9 (DExH-box helicase 9)
- fmr1 (fragile X messenger ribonucleoprotein 1)
- iws1 (interacts with SUPT6H, CTD assembly factor 1)
- mettl3 (methyltransferase like 3)
- ptcd2 (pentatricopeptide repeat domain 2)
- rbm26 (RNA binding motif protein 26)
- rbm27 (RNA binding motif protein 27)
- safb (scaffold attachment factor B)
- si:ch211-220i18
- sltm (SAFB-like, transcription modulator)
- srpk1a (SRSF protein kinase 1a)
- srpk1b (SRSF protein kinase 1b)
- srpk2 (SRSF protein kinase 2)
- srpk3 (SRSF protein kinase 3)
- supt6h (SPT6 homolog, histone chaperone and transcription elongation factor)
